Organism: Aspergillus nidulans FGSC A4
Source: Gene Ontology annotations
Aspect: biological process
Evidence codes: IBA biological aspect of ancestor; IEA electronic annotation

Genes annotated directly (2):
- tim50: involved in, IEA
- ANIA_04064 (ADP/ATP carrier protein): involved in, IBA

GO term: regulation of mitochondrial membrane permeability
Any process that modulates the frequency, rate or extent of the passage or uptake of molecules by the mitochondrial membrane.
Identifier: GO:0046902
Synonyms: regulation of transport across mitochondrial membrane
Parent terms: is a regulation of membrane permeability
